GO term: nucleoside metabolic process
Species: Homo sapiens
Database: Gene Ontology annotations
Description: The chemical reactions and pathways involving a nucleoside, a nucleobase linked to either beta-D-ribofuranose (a ribonucleoside) or 2-deoxy-beta-D-ribofuranose, (a deoxyribonucleoside), e.g. adenosine, guanosine, inosine, cytidine, uridine and deoxyadenosine, deoxyguanosine, deoxycytidine and thymidine (= deoxythymidine).
Identifier: GO:0009116
Synonyms: nucleoside metabolism
Parent terms: is a nucleobase-containing small molecule metabolic process; is a carbohydrate derivative metabolic process
Child terms with annotated genes: pyrimidine nucleoside metabolic process (13); ribonucleoside metabolic process (28); 2'-deoxyribonucleoside metabolic process (9); nucleoside biosynthetic process (17); nucleoside catabolic process (13); purine nucleoside metabolic process (30); pyridine nucleoside metabolic process (1)
Aspect: biological process
Evidence codes: IEA electronic annotation; NAS non-traceable author statement; TAS traceable author statement

Genes annotated directly (4):
- NT5C1A (5'-nucleotidase, cytosolic IA): involved in, NAS PMID:11133996
- NME5 (NME/NM23 family member 5): involved in, TAS PMID:9742940
- NME4 (NME/NM23 nucleoside diphosphate kinase 4): involved in, TAS PMID:9099850
- UPP2 (uridine phosphorylase 2): involved in, NAS PMID:12849978; IEA

Genes annotated directly: involved in, IEA (4):
DNPH1, MTAP, PNP, UPP1

Further genes annotated to more specific terms (41):
ACP3 ADA ADA2 ADI1 ADK AHCY AHCYL1 AHCYL2 APIP BLOC1S6 CAD CDA DCTD DERA DGUOK DHFR2 DTYMK ENOPH1 ENPP4 ERH GDA GNMT HPRT1 MACROD1 MACROD2
MAPDA MRI1 MTRR NT5C1B NT5C3A NUDT1 OARD1 PGM2 PRTFDC1 QNG1 TK1 TK2 TYMP UCKL1 UPB1 XDH
